cortical actin cytoskeleton organization (GO:0030866)
Caenorhabditis elegans, WormEnrichr library Coexpression Predicted GO Biological Process 2018

Set type: genes predicted for the term from their co-expression with genes already linked to it

Genes (200):
algn-8, ama-1, ani-1, apc-17, apx-1, arid-1, atm-1, atx-2, C01F1.6, cand-1, ccr-4, cdc-48.1, cdk-12, cdt-2, ced-3, ced-5, ced-9, cept-2, cgh-1, cmtr-1, cogc-1, cpb-1, cpb-3, cpg-1, csk-1,
cul-3, cye-1, cyh-1, cyk-4, cyld-1, daf-18, dagl-2, depd-5, dhc-1, dhhc-8, dna-2, dog-1, ect-2, eel-1, efa-6, egl-45, ego-2, emb-5, evl-18, F26F2.7, fcho-1, fzr-1, gap-3, gfat-1, gla-3,
gld-1, gld-2, gld-3, gld-4, glp-1, gpa-16, hcp-1, hecd-1, him-1, hrde-1, hrpa-1, hsf-1, icp-1, ifet-1, ima-3, imb-3, ints-1, jmjd-2, K12D12.5, kin-4, klp-19, laf-1, lat-1, lem-2, let-526,
let-711, let-765, lex-1, lin-13, lin-36, lin-41, lin-65, luc-7L3, M04F3.5, math-33, max-2, mcd-1, mei-1, mel-11, mel-28, mex-1, mex-5, mrck-1, mrp-4, mrp-7, mtm-3, mys-2, nhl-2, nmy-2, nos-3,
npp-10, npp-14, npp-3, npp-7, npp-8, npp-9, ntl-3, ntl-4, ntl-9, num-1, pad-1, par-3, par-4, pbrm-1, pbs-2, pcf-11, pie-1, pifk-1A, pig-1, pigw-1, plk-2, plst-1, plx-1, pola-1, pole-1,
pqe-1, prg-1, psme-4, pup-2, pygl-1, R06F6.8, rga-3, rga-4, rha-1, rict-1, rle-1, rme-2, rnp-8, rom-4, rpn-1, rsa-2, sam-10, samp-1, scc-2, scc-3, sec-16A.1, sec-31, sel-5, sel-8, sep-1,
set-16, set-26, set-9, sinh-1, smc-4, smg-2, snf-6, snrp-200, spk-1, sqv-5, ssl-1, sumv-2, sup-17, sur-2, sut-2, swsn-1, taf-2, taf-6.2, tbc-2, tbc-20, tftc-1, tlk-1, top-2, tpxl-1, tsg-101,
uba-2, ubr-5, ulp-2, unc-34, unc-40, unc-71, vab-1, vbh-1, wago-4, wdr-20, wee-1.3, wnk-1, wve-1, wwp-1, xpc-1, xpd-1, xpo-1, xpo-2, Y57A10A.31, Y59C2A.2, zer-1, ZK524.4, zwl-1, zyg-8, zyg-9
